negative regulation of cardiac muscle contraction
Rattus norvegicus, Gene Ontology annotations

Any process that stops, prevents, or reduces the frequency, rate or extent of cardiac muscle contraction.

Identifier: GO:0055118
Parent terms: is a negative regulation of heart contraction; is a negative regulation of striated muscle contraction; is a regulation of cardiac muscle contraction
Regulates: negatively regulates cardiac muscle contraction
Child terms with annotated genes: negative regulation of cardiac muscle cell contraction (2)
Aspect: biological process
Evidence codes: IDA direct assay; IEA electronic annotation; ISO sequence orthology; ISS sequence or structural similarity

Genes annotated directly (5):
- Sri (sorcin): involved in, ISO
- Pde5a (phosphodiesterase 5A): involved in, ISO
- Adrb3 (adrenoceptor beta 3): involved in, IEA; ISO
- Mir30e (microRNA 30e): involved in, IDA PMID:25950484
- Zc3h12a (zinc finger CCCH type containing 12A): involved in, ISS; IEA; ISO

Further genes annotated to more specific terms (2):
Adcy10 Bin1
